# long-chain fatty acid metabolic process

Organism: Homo sapiens
Source: Harmonizome dataset GO Biological Process Annotations 2025
Set type: biological process
Association: gene-biological process associations from curated gene annotations
Measurement: association by literature curation

The chemical reactions and pathways involving long-chain fatty acids, A long-chain fatty acid is a fatty acid with a chain length between C13 and C22. (Gene Ontology, GO_0001676)

Genes (86):
- ABCD1 (ATP binding cassette subfamily D member 1)
- ABCD3 (ATP binding cassette subfamily D member 3)
- ABHD12 (abhydrolase domain containing 12, lysophospholipase)
- ABHD6 (abhydrolase domain containing 6, acylglycerol lipase)
- ACAA1 (acetyl-CoA acyltransferase 1)
- ACAD9 (acyl-CoA dehydrogenase family member 9)
- ACADL (acyl-CoA dehydrogenase long chain)
- ACOT1 (acyl-CoA thioesterase 1)
- ACOT2 (acyl-CoA thioesterase 2)
- ACOT4 (acyl-CoA thioesterase 4)
- ACOT8 (acyl-CoA thioesterase 8)
- ACSBG1 (acyl-CoA synthetase bubblegum family member 1)
- ACSBG2 (acyl-CoA synthetase bubblegum family member 2)
- ACSL1 (acyl-CoA synthetase long chain family member 1)
- ACSL3 (acyl-CoA synthetase long chain family member 3)
- ACSL4 (acyl-CoA synthetase long chain family member 4)
- ACSL5 (acyl-CoA synthetase long chain family member 5)
- ACSL6 (acyl-CoA synthetase long chain family member 6)
- ADTRP (androgen dependent TFPI regulating protein)
- AIG1 (androgen induced 1)
- ALOX12 (arachidonate 12-lipoxygenase, 12S type)
- ALOX12B (arachidonate 12-lipoxygenase, 12R type)
- ALOX15 (arachidonate 15-lipoxygenase)
- ALOX15B (arachidonate 15-lipoxygenase type B)
- ALOX5 (arachidonate 5-lipoxygenase)
- ALOXE3 (arachidonate epidermal lipoxygenase 3)
- ASAH2 (N-acylsphingosine amidohydrolase 2)
- AWAT1 (acyl-CoA wax alcohol acyltransferase 1)
- CPT1A (carnitine palmitoyltransferase 1A)
- CPT2 (carnitine palmitoyltransferase 2)
- CYP1A1 (cytochrome P450 family 1 subfamily A member 1)
- CYP1A2 (cytochrome P450 family 1 subfamily A member 2)
- CYP1B1 (cytochrome P450 family 1 subfamily B member 1)
- CYP2C19 (cytochrome P450 family 2 subfamily C member 19)
- CYP2C8 (cytochrome P450 family 2 subfamily C member 8)
- CYP2C9 (cytochrome P450 family 2 subfamily C member 9)
- CYP2D7 (cytochrome P450 family 2 subfamily D member 7 (gene/pseudogene))
- CYP2E1 (cytochrome P450 family 2 subfamily E member 1)
- CYP2J2 (cytochrome P450 family 2 subfamily J member 2)
- CYP3A4 (cytochrome P450 family 3 subfamily A member 4)
- CYP4A11 (cytochrome P450 family 4 subfamily A member 11)
- CYP4A22 (cytochrome P450 family 4 subfamily A member 22)
- CYP4F11 (cytochrome P450 family 4 subfamily F member 11)
- CYP4F12 (cytochrome P450 family 4 subfamily F member 12)
- CYP4F2 (cytochrome P450 family 4 subfamily F member 2)
- CYP4F3 (cytochrome P450 family 4 subfamily F member 3)
- CYP4F8 (cytochrome P450 family 4 subfamily F member 8)
- CYP4Z1 (cytochrome P450 family 4 subfamily Z member 1)
- DAGLA (diacylglycerol lipase alpha)
- DAGLB (diacylglycerol lipase beta)
- ELOVL1 (ELOVL fatty acid elongase 1)
- ELOVL2 (ELOVL fatty acid elongase 2)
- ELOVL3 (ELOVL fatty acid elongase 3)
- ELOVL5 (ELOVL fatty acid elongase 5)
- ELOVL6 (ELOVL fatty acid elongase 6)
- EPHX1 (epoxide hydrolase 1)
- FA2H (fatty acid 2-hydroxylase)
- FAAH2 (fatty acid amide hydrolase 2)
- FADS2 (fatty acid desaturase 2)
- GLYATL2 (glycine-N-acyltransferase like 2)
- GPX1 (glutathione peroxidase 1)
- GPX4 (glutathione peroxidase 4)
- GSTA1 (glutathione S-transferase alpha 1)
- GSTM2 (glutathione S-transferase mu 2)
- GSTM4 (glutathione S-transferase mu 4)
- GSTP1 (glutathione S-transferase pi 1)
- KRTAP11-1 (keratin associated protein 11-1)
- LOC107987479 (cytochrome P450 2D6)
- LTC4S (leukotriene C4 synthase)
- MGLL (monoglyceride lipase)
- MUSK (muscle associated receptor tyrosine kinase)
- PLA2G10 (phospholipase A2 group X)
- PLA2G4A (phospholipase A2 group IVA)
- PLA2G4B (phospholipase A2 group IVB)
- PLA2G4C (phospholipase A2 group IVC)
- PNPLA3 (patatin like domain 3, 1-acylglycerol-3-phosphate O-acyltransferase)
- PNPLA8 (patatin like domain 8, phospholipase A2)
- PTGR1 (prostaglandin reductase 1)
- PTGS2 (prostaglandin-endoperoxide synthase 2)
- SLC27A1 (solute carrier family 27 member 1)
- SLC27A2 (solute carrier family 27 member 2)
- SLC27A3 (solute carrier family 27 member 3)
- SLC27A4 (solute carrier family 27 member 4)
- SLC27A5 (solute carrier family 27 member 5)
- SLC27A6 (solute carrier family 27 member 6)
- SYCP2 (synaptonemal complex protein 2)

Link: http://amigo.geneontology.org/amigo/term/GO:0001676
